NPAS2 human tf ARCHS4 coexpression
Homo sapiens, Enrichr library ARCHS4 TFs Coexp

Set type: genes whose expression correlates most with the named gene across public RNA-seq samples
Resource: http://amp.pharm.mssm.edu/archs4

Genes (299):
ABCC2 ABCC3 ABLIM3 AC010878.3 ACTN1 ACTN4 ADRA1B AGFG2 AGT AHSG AJUBA ANXA4 AOPEP AP000925.2 APP ARHGAP23 ARHGAP29 ARHGAP32 ARHGEF12 ARHGEF28 ARPIN ASAP2 ASGR1 ASGR2 ASPH
ATN1 ATP1A1 ATRN B3GNT3 BACE2 BAIAP2L1 BCAR1 BCAR3 BCL2L2 BPIFB2 C2orf72 C3 CAMK2N1 CAPN2 CAPN5 CARD10 CCDC9B CCN1 CCND1 CD151 CD59 CDC42BPB CDC42EP1 CDCP1 CDKL5
CEP170B CHPF CHRNA6 CHST3 CKAP4 CLDN1 CLIP1 CLSTN1 CNKSR3 CNTNAP1 COL13A1 COL27A1 CRIM1 CSPG4 CSRP1 CTD-2522E6.4 CTNND1 CTXND1 DAB2IP DAG1 DAP DCBLD1 DENND2B DHRS2 DLGAP4
DNALI1 DUSP9 DVL1 ECE1 EHBP1 ELFN2 ENTPD6 EPN1 EPS8L2 ERBB3 ERRFI1 EVA1A EVPL EXT1 FARP1 FBLIM1 FBXO27 FERMT1 FGFR3 FGFR4 FKBP10 FLNB FMNL2 FNDC3B FOSL1
FOXP4 FOXQ1 GALNT2 GNA11 GNE GNG12 GRAMD1B HDLBP HIPK2 HLF HNF4A HSD17B2 HSPG2 IGFBP1 IGFBP4 IL22RA1 INF2 IRS1 ITGA2 ITGA3 ITGB1 ITGB4 ITGB5 ITIH2 ITIH3
ITIH5 ITPR3 ITPRIPL2 JCAD KANK2 KCNMA1 KIAA1549L KIAA1671 KIF13B KIF1C KIFC3 KIRREL1 KRT75 LAMA5 LAMB1 LAMB2 LAMC1 LARP6 LDLR LGALS3BP LMO7 LOXL2 LRP5 LTBP3 LTBR
MATN3 MBNL2 MCFD2 MELTF MET MGAT4B MICAL2 MICAL3 MLXIPL MOCOS MOK MPRIP MRTFB MST1P2 MST1R MT-ND3 MTSS2 MTUS1 MXRA7 MYO1C MYOF MYRF NCOR2 NFIC NGEF
NHERF2 NHSL3 NIBAN2 NID1 NKD1 NOMO1 NOMO2 NOTUM NPFFR1 NR1D1 NRBP2 NT5E OPA3 OPHN1 OPLAH OR6W1P OSMR OTOR PARVA PDE8A PDK4 PEG3 PHLDA2 PHLDA3 PLBD2
PLCD3 PLEC PLEKHN1 PLOD1 PLOD2 PLOD3 PLXNB1 PMEPA1 POFUT1 PPFIBP1 PPL PPP1R13L PTPN14 PTPN23 PTPN3 PTPRF PTPRK PTPRM PVR PYGB RAB11FIP5 RBMS2 RELN RFX6 RGS11
RIN1 RIPK4 RP11-32P22.1 RP11-430C7.2 RP11-903H12.5 RRBP1 SACK1G SAMD4B SCARB1 SEC23A SELENON SEMA3B SEMA4G SERINC2 SERPINA11 SERPINA3 SERPIND1 SERPINE2 SEZ6L2 SH3D19 SH3PXD2A SH3RF2 SHB SHC1 SIK2
SLC25A23 SLC39A14 SLC39A9 SLC44A3-AS1 SLCO4A1 SMAD3 SMTN SMURF1 SNX33 SOX10 SOX9 SP5 SPATS2L SPIRE2 SPRED2 SPRY4 SPTBN1 SSTR5 STX1A SUOX SYDE1 SYNJ2 TANC2 TBC1D8 TEAD1
TGM2 THSD4 TINAGL1 TM4SF1 TM9SF4 TMEM181 TMEM184A TMEM184B TMEM45B TNFRSF12A TNFRSF21 TNS2 TRAM2 TRNP1 TRPV4 VLDLR WFS1 WNK4 WWTR1 YAP1 ZBTB4 ZBTB45P2 ZHX3 ZNF717
